# Endothelial cell, Bone

Organism: Mus musculus
Source: CellMarker 2.0
Tissue: Bone
Condition: normal

Marker genes (6):
- Cdh5 (cadherin 5): experiment (PMID 31907410, 33561425, 34260921)
- Cd93 (CD93 antigen): experiment (PMID 32097654)
- Emcn (endomucin): experiment (PMID 34260921)
- Eng (endoglin): experiment (PMID 33561425)
- Pecam1 (platelet/endothelial cell adhesion molecule 1): experiment (PMID 31907410, 32097654, 33561425)
- Egfl7 (EGF-like domain 7): experiment (PMID 32097654)

Cell Ontology: CL:0000115
Papers: Endothelial proteolytic activity and interaction with non-resorbing osteoclasts mediate bone elongation. Nature cell biology 2019 (PMID 30936475) | Erythromyeloid progenitors give rise to a population of osteoclasts that contribute to bone homeostasis and repair. Nature cell biology 2020 (PMID 31907410) | Cellular Heterogeneity and Lineage Restriction during Mouse Digit Tip Regeneration at Single-Cell Resolution. Developmental cell 2020 (PMID 32097654) | Endothelium-derived stromal cells contribute to hematopoietic bone marrow niche formation. Cell stem cell 2021 (PMID 33561425) | Regional specialization and fate specification of bone stromal cells in skeletal development. Cell reports 2021 (PMID 34260921)
